# SREBF2 (sterol regulatory element binding transcription factor 2)

Organism: Homo sapiens
Source: ChEA3, ReMap ChIP-seq library
Content: genes near the strongest ChIP-seq peaks of the factor, merged over experiments

Putative targets (1446):
SSNA1, ANAPC2, TPRN, TMEM203, NDOR1, TMEM210, RNF208, LRRC26, CYSRT1, MIR3621, RNF224, SLC34A3, NPDC1, RHOT2, TRIM7, ABCA2, LINC02908, FUT7, RHBDL1, MIR4673, ENTPD2, TUBB4B, WDR90, STUB1, LINC01962,
DNLZ, JMJD8, CIMIP2A, LCNL1, GPSM1, PAXX, PTGDS, STPG3, CLIC3, STPG3-AS1, WDR24, LINC02692, MIDN, NELFB, NOTCH1, MIR126, NALT1, MIR4674, CIRBP, CARD9, MIR4690, TRIM41, MCRIP2, SAPCD2, MIR4638,
METTL26, SIPA1, AGPAT2, EGFL7, HMGN4, UAP1L1, ATP5F1D, PCNX3, SLC9A3-AS1, MAP3K11, TAS1R3, CPTP, INTS11, MIR4669, LCN12, GPX4, FBXL16, CBARP, PPP1R14B, MIR4758, TMEM250, MIR6727, MIR6808, PLCB3, FKBP2,
C8G, LAMA5-AS1, MAN1B1-DT, LAMA5, FBXW5, MAN1B1, WFIKKN1, ACAP3, CIRBP-AS1, CCDC187, POLR2E, RPS21, GRIN1, PUSL1, SLC12A7, QSOX2, VEGFB, CABLES2, TMEM259, RNU6-2, DIPK1B, FNDC11, METRN, MRGBP, SRMS,
AK1, KCNT1, SOHLH1, SNORA17A, SNHG7, MIR4489, MIR6848, OGFR, OGFR-AS1, RXRA, DNAJC4, SEC16A, GRIN3B, C9orf163, TOR4A, MIR4292, ANTKMT, MIR4672, DVL1, DGAT1, HES7, RNU6ATAC, RBBP8NL, PTK6, CNN2,
OR6S1, AJM1, GPR137, DPP7, LINC02116, PHPT1, TRPT1, BIRC7, NUDT22, MIR3196, MAMDC4, ST6GALNAC6, LINC01451, LCN10, HAGHL, CCDC78, MIR6883, LRFN4, FAM174C, LINC01556, AIF1L, MIR4635, ALOXE3, MIR1227, TOR2A,
MIR6722, MIR6789, SF3A2, ZNF213-AS1, PTRH1, LCN6, DPH7, MIR33B, TONSL, MIR6777, PLEKHJ1, NOXO1, GFER, UCKL1-AS1, COL9A3, UCKL1, SNAPC4, TBL3, SYNGR3, RNU6-471P, ZMYND19, NDUFS8, MIR7113, MIR4691, NACC2,
ANKRD13D, TCIRG1, HELZ2, TONSL-AS1, MIR647, GATA5, SREBF1, SCRT1, ST6GALNAC4, CARNS1, YTHDF1, CDT1, ZFTRAF1, MIR661, MIR1914, BAD, RN7SL560P, C19orf25, KIFC2, RNASE11, LHX3, PPP1CA, MIR6893, ZDHHC12, HEXIM1,
PPDPF, SLC9A3, WDR18, APRT, MIR6753, ENTPD8, TTC16, DPM2, RNF151, GAMT, RTEL1-TNFRSF6B, TBC1D10C, EXOC3-AS1, EXOC3, NOXA1, LINC00324, EXD3, RTEL1, STMN3, ABCA7, PIP5KL1, PER1, SNORA78, CIAO3, AMH,
SNHG9, RNF223, MIR7114, RIN1, RPS2, HSF1, ADRM1, RPS6KB2, BOP1, DAZAP1, MIR6726, PKN3, EDF1, KCNK4, ZNF213, ENG, MIR4321, PGP, KCNK7, HCG11, TCEA2, PRDX5, TRMT112, PLCD3, SOX18,
LCN8, SNORA64, APC2, NDUFS7, RNU6-1238P, E4F1, MAFA-AS1, LINC00659, DOLPP1, ACBD4, TMEM151A, YIF1A, SSH3, NSMF, BRICD5, NRARP, SNORA10, SLCO4A1, FASN, CD248, OR1F1, TNFRSF6B, REEP6, PCSK4, VPS28,
ARHGAP45, PAM16, DNASE1L2, MROH6, JUNB, PSMC3, P4HB, RPS6KB2-AS1, FOXH1, RPS15, LINC01012, BRMS1, CPLX3, MXRA8, CNIH2, NCS1, MOB3A, ASB6, MIR5684, PPP1R27, IZUMO4, TMEM105, ESRRA, PMPCA, ENTR1,
MAFA, CATSPERZ, PPP1R16A, CDC42BPG, CACFD1, FADS3, HEXIM2, SLC39A13, ZNF598, NPW, ADSS1, MCRIP1, NAPRT, B4GAT1, MIR4722, DUS1L, PRR35, PTPRCAP, SLC6A19, ZNF512B, BRD3, NDUFB10, MIR3176, RAB1B, AURKB,
PTOV1-AS2, PIEZO1, MIR6075, CSNK1G2, CCDC183-AS1, GLIS2-AS1, DLL4, LYNX1-SLURP2, LYNX1, LMAN1L, EEF1A2, DBH-AS1, RCE1, SLC27A4, TIGD5, SLURP2, PIGQ, NHLRC4, LASP1, LINC02247, RN7SL219P, EEF1D, PLEC, RABL6, MICALL2,
PITPNM1, EEIG1, MIR4456, CCDC88B, NKD2, VAMP2, GRK2, ZGPAT, RPL3L, LY6D, MIR6752, ARHGDIA, ARRDC1, GSDMD, ARFRP1, TRAF2, MIR7155, RHPN1, METRNL, NTHL1, MIR6746, MLST8, RHPN1-AS1, TSC2, MIR4479,
MIR5587, UBC, EXOC3L4, SLC2A6, MAF1, EME2, MRPS34, GPR37L1, MIR711, BRD3OS, PRDX2, RNF126, SLC33A2, MED16, RNU6-9, MIR4487, CCDC85B, MIR657, PRRX2, BAIAP3, ALDH3B1, GPT, NME3, EHD1, CDK2AP2,
JAG2, FIBP, INF2, RAB40C, SPATA2L, WDR97, SHARPIN, PTPA, MIR3065, MIR611, FEN1, TMEM258, PRDM12, CRAT, FADS2, CHRNA4, KCNQ2, FERMT3, MIR192, MIR4749, MIR194-2, CORO1B, MIR6813, SLCO4A1-AS1, LCN15,
HRH3, PTP4A3, MIR194-2HG, RNU6-502P, RN7SKP175, TELO2, ZC3H3, TBC1D17, LINC00482, CTU2, AKT1, RNF166, IRX4, MIR6829, NKAIN4, PTX4, GPR20, ARFGAP1, RNA5SP296, ARRDC2, RELA, CYC1, RFNG, MIR6750, EFNA2,
CLCN7, PNKP, COL5A1, SNORD96A, SLC6A18, NUDT14, AKT1S1, ANKRD9, AIP, MIR5188, OSBPL2, GPS1, H4C8, C20orf204, ADAMTSL2, RECQL4, WDR5, LRRC14, TRIM27, CTSW, NUBP2, SEMA3B-AS1, RASGRP2, INPP5E, SEMA3B,
ABHD8, SAMD1, C19orf67, FOSL1, CFAP157, DDA1, FREY1, MIR6882, ZBTB42, MSLN, NHERF2, SPOUT1, C9orf50, SH3GLB2, TBC1D24, MYMK, LINC00533, RNASE4, MIR6749, NTN3, ANG, COL5A1-AS1, LYPD2, MIR4530, CAPN15,
RGS19, FLRT1, PLEKHG2, PTOV1-AS1, FSTL3, PCYT2, LINC00235, REXO4, OPRL1, MIR124-3, SNORD95, QRFP, SIRT7, MHENCR, CRIP2, COX6B2, CSNK1G2-AS1, ADAMTS13, SEMA4A, MIGA2, LINC00677, LPCAT1, KLC2, GMEB2, UCN2,
NOC2L, KLHL17, ZFP36, EFEMP2, RNASEH2A, SIVA1, TNFAIP2, BORCS6, RAD9A, MIR139, NPB, PTOV1, MAFG, POM121L2, MILIP, PRKACA, MIR1908, NDUFS6, MRPL36, MRPL41, COPE, MIR6768, LINC00963, PODNL1, DCAF15,
DDX49, MAFK, GPAA1, TMEM115, RAB3IL1, GARIN5B, PYCR3, PLPP7, SARDH, MAPK8IP1, DCXR, RHOD, VTRNA1-2, IER2, VPS9D1-AS1, STX10, STKLD1, SURF4, PLEKHN1, PNPLA7, MIR6787, PYGM, TMEM134, ULK3, ENDOG,
MC1R, PFKFB4, NUDT8, MIR4648, TEDC2, USE1, LINC02870, UNC93B1, BSG, WNT11, MEN1, MAN2A2, DPP9, TRUB2, TUBB3, CABP4, CASKIN1, MYBPC3, COQ4, MIR6872, VPS18, GPR152, TEPSIN, GDPGP1, NDUFAF8,
TRMT61A, SBNO2, HES5, CIB1, MIR6847, WBP2, MIR1250, TEKTIP1, MKNK2, RN7SL471P, ADGRD2, VTRNA1-1, RAC3, EPHA2, PANK4, AURKAIP1, LCN9, FES, RNU7-105P, TOP1MT, LINC02166, SLC39A4, KRTCAP2, TRIM46, CEP131,
PCBP4, MYRF, ABHD14A-ACY1, C11orf68, EXOSC4, DRAP1, POMT1, RNU6-244P, NTMT1, ABHD14A, NPRL2, DBH, CYB561D2, IL11, SLC16A3, VASN, INTS1, OCEL1, SLC52A2, ALYREF, ANAPC11, PIM3, LIME1, MIR1199, PERM1,
DDX39A, MIR4310, SURF1, SURF2, CRIP1, TGFBR3L, BBLN, TRIM47, ACY1, ABHD14B, CFL1, TBX10, RCOR2, STAB1, GLIS2, CRB2, LKAAEAR1, ZNF646, RNY3, ZNF668, ARHGEF16, ZMYND10, MIR6786, CENPX, MIR4688,
MISP3, LCN2, CATSPERQ, PFAS, EFNA4, LBHD2, SAMD10, MIR23A, C8orf58, MIR27A, CKB, PKMYT1, LRRC24, ZNF184, MIR24-2, ADAM15, EHBP1L1, SNAPC2, LRRC45, CTC1, RHOF, CCDC183, NR5A1, MIR662, RAPSN,
SLC2A4RG, DUSP7, UBE2I, CCAR2, MAP4K2, SNORD36C, STK11, SNORD36A, LINC01089, MDK, SNORD36B, TMEM107, SET, RAPGEF3, MIR4750, SNORD118, SNORD24, SETD1B, AGRN, RNY4, ABHD16B, ARL8A, VTRNA1-3, CHRM4, LSMEM2,
RPL7A, TMA7, MED22, SF1, SCRIB, ECI1, EIF3G, CCDC51, KMT5C, PLXNB1, MUS81, FAM89B, PCGF2, PRPF6, RPL23, DCST1-AS1, MIR4326, GRINA, SH2D3C, TMEM190, MAP2K7, C8orf82, MIR937, ATG2A, TERT,
CLCF1, TEDC1, PYCR1, ZNF276, PHLDA2, ZNRD2, C1QTNF8, MIR6821, ZNRD2-DT, PPP2R5B, RNU6-930P, OAZ1, SPI1, ZMYND10-AS1, LFNG, TCF25, RNF123, MST1, HES4, ISG15, RASSF1, RPS16, VPS9D1, SYT5, CERS1,
RNY1, SPSB3, SNORD62B, JSRP1, SUPT5H, SNORA21, URM1, ANO8, SAMD11, TPD52L2, CCDC154, RN7SL12P, GTPBP3, NFIX, SCNN1D, PSMB3, MRPL12, FRMD8, GHET1, CDK9, GDF1, MIR3960, CTXN1, GREP1, MIR1-1HG,
COL7A1, MIR6745, MPG, ABT1, PHF23, ISYNA1, SLURP1, RHBDF1, PEX16, TMEM184A, UNC13D, GABARAP, TCFL5, CFD, ARFGAP2, MIR5695, DENND4B, SYCE2, MVD, P2RY11, SNAI3-AS1, MIR5787, MUC1, CRMA, SLC2A8,
TMEM141, RACK1, RPS6KA4, APEH, SCAND3, ARL16, PTGES2-DT, R3HDM4, PTGES2, IGFALS, DVL2, DAND5, TSR3, FARSA-AS1, MIR4710, GNPTG, FADS1, MACROD1, TRIP13, BRD9, HCN2, MIR941-5, BTBD2, HGS, CYBA,
ATRIP, ZBTB7B, MIR941-4, PRSS53, LTBP3, RNA5SP440, SNORA21B, DNAAF3, RASSF1-AS1, DCST2, DCST1, FARSA, CLK2, SNORD105B, SLC6A3, SLC25A45, MIR941-2, SNORD41, HCN3, FBXW9, PACSIN3, MED29, FPGS, GNAI2, NBEAL2,
CCDC12, PAF1, MIR92B, ZNF628, FGF22, PPP6R3, GZMM, COL20A1, CDH15, RNA5SP393, ADAT3, VKORC1, HR, ACTB, VESTAR, SNORD62A, SCAMP4, MIR1-1, POLR3E, CISD3, RNU6-866P, NAT14, OTUB1, REXO1, FDPS,
PKLR, SNAI3, RNU6-220P, TRIP10, PKN1, FBXL6, CALR, MIR3188, SNORD105, PAQR4, SCYL1, GPR108, CDK10, KISS1R, C20orf181, MIR6765, LENEP, SSTR5-AS1, SSTR5, GIPC1, SLC38A10, SLC67A1-AS, RPL29, CEP72, JUND,
CLCN2, MIR324, POLR2H, CPSF1, LINC01786, PUF60, TNNT2, MIR6791, LINC01983, PTGES, RN7SL146P, NR2F6, LINC02138, GADD45GIP1, DBN1, EFNA3, MIR6515, PPAN, PPAN-P2RY11, ELP5, UBE2J2, REEP4, LARGE2, LINC01300, SLC48A1,
PDZD7, SFXN3, ACY3, NRXN2, MIR4513, CHERP, CTDNEP1, U2AF2, RNU6-994P, TECR, RNA5SP468, FURIN, ADAMTSL5, MALAT1, GFUS, MYADML2, MSRB1, RAD23A, ARRDC1-AS1, MIR4457, LAD1, TMEM150B, FLAD1, ZBTB7A, STIP1,
EHMT1, SSC5D, SLC25A10, SLC67A1, BCKDK, SLC25A44, TTYH3, ARID3A, IER5L, FAM78A, RBM38, QARS, ASF1B, MSLNL, DOT1L, SMCR5, PDLIM7, NIBAN2, DLG4, MIR133A2, NEAT1, CSNK1D, AP3D1, TYK2, CRTC2,
PRRX2-AS1, DPM3, MIR22HG, SLC25A25-AS1, CFAP119, SEMA4C, TMEM238, LINC01970, THOC6, TMEM52, TRERNA1, HCFC1R1, HGH1, PWWP2B, AHNAK2, TSGA10IP, WDR81, RNU6-481P, LINC00686, TMEM208, CLBA1, FBXL9P, RNF40, MCRS1, CALML6,
PRPF40B, MIR601, NACC1, CLDN6, SOCS3, AKAP8L, TSKU, IFRD2, MIR6845, LINC00304, TNFRSF12A, PDLIM2, MAPK11, MIR6823, RPL28, OMP, TRMT1, CLDN9, MIR4258, ODF2, MIR1181, CKS1B, ISOC2, SHC1, LLGL2,
CELSR2, RARG, SAC3D1, MIR1909, SART1, ANGPTL6, MIR1225, NECAB3, NTSR1, MIR6890, SLC9A5, GCDH, PTGER1, CABP2, CDC34, MIR639, TUSC2, KLF16, DNAJB1, SCX, NAA80, HYAL3, MIR22, SOX15, KREMEN2,
OSBPL5, FAM131A, TNNI3, FOSB, CBX8, MRPL34, ARMC7, NRBP2, MIR6757, LDLR, NOL3, CCDC57, PSD, UCK1, MIR6737, ACADVL, MIR612, ZMAT2, SLC50A1, KAT8, IL17C, ATP8B3, TEX22, BCL2L12, MPDU1,
FBXL15, MRPL28, IRF3, MIR3186, MIR6772, MATCAP1, TAOK2, TNK2-AS1, TNPO2, LRP3, PGAP6, SH2D3A, TRIM65, YIPF2, USP19, RNU7-160P, UQCC4, TIMM29, PRSS8, PALM3, CCDC106, SURF6, DYNC2I2, HCG15, ZNF205,
SCAMP3, HSF4, RNU6-927P, MIR4309, SHF, HJV, RNVU1-6, MIR328, LINC01511, FBXL18, ZFPM1, C3, ZNF629, E2F4, CHTF18, POLRMT, TSEN54, EXOC3L1, C1QTNF12, MIR3619, RAVER1, ELMO3, ODF2-AS1, CACTIN, BBS1,
EXOSC2, B3GALT6, CASKIN2, EPHX3, PSCA, RN7SKP239, LINC01719, LINC01623, LINC02907, VAV2, RPUSD1, POLD1, MIR1470, HMGA1P4, UBAC1, MYO1C, LAMC3, MIR3143, SDF4, F2RL3, NME4, E2F1, DBP, GPR62, WIZ,
NUP214, FHOD1, KRT19, ZNF79, PSMG3-AS1, CLPTM1L, LINC01836, MIR4726, OLFML2A, ALG12, DHPS, HMG20B, JADE2, MIR4664, RNU6-384P, IMP3, KLF1, MIR3689C, HYAL2, ANKRD13B, H2AC12, ZNF696, SACK1H, TLCD2, MIR3689A,
ACTL10, CSK, MTA1, QRICH1, IQANK1, SFTPC, CRELD2, MIR3689D1, LGI3, H2BC12, HSH2D, LINC00315, CLK3, ICAM3, APBA3, SPIRE2, RELT, BICDL2, MIR7112, MRPL54, IQCN, SNX33, ERCC1, ELANE, MIR6805,
SLC61A1, MIR6800, MFSD12, MBD3, CSTB, NAA40, MIR3689B, CRK, TREX1, HSPG2, MIR3689D2, FDX2, FZR1, CHMP2A, MIR6784, THPO, POLD4, MAPK12, FSCN2, FLYWCH2, MIR3689E, IRF4, CD68, PLXNA1, NAALADL1,
NANOS3, PSMG3, CEP170B, MIR3934, JUP, MEF2D, MIR3689F, TRADD, CD7, UBE2M, S100A16, MZF1-AS1, SLC7A10, KRT15, SERPINF2, BEST2, TNFRSF14, MIR6807, FAIM2, RBM4B, TLCD1, TRAF7, SNHG19, SNORD60, TSEN34,
MBOAT7, C6orf47, TRIM28, MIR6849, ANKRD39, PRMT1, PLXNB2, FBXL8, ZNF710-AS1, ANKRD23, MIR1234, MMP25, PRSS16, EFNA1, MIRLET7A3, KRT80, MYO7A, DECR2, RN7SL525P, CHRD, C6orf47-AS1, PMF1-BGLAP, GIT1, PMF1, PIAS4,
MTX1, CUEDC2, COX8A, CYTH2, LINC01971, PRSS36, HCG14, SNORA67, ID1, LRRC8E, MCM7, AP4M1, CSNK2B, MIR4763, FANCA, PFKL, MIRLET7B, PLLP, RAI1-AS1, NEK8, ATP6V0C, THBS3, PDE4A, CHAC1, VAV1,
KCNN1, LYL1, LRCH4, FBXO24, BAG6, ENTREP3, APOM, HYAL1, ZBTB46, FCHO1, CCDC107, RNU6-881P, CARS1, UQCR11, QTGAL, PTBP1, GPANK1, THEM6, UNC45A, MIR106B, MIR93, MIR25, ACTG1, C20orf144, SNORD10,
IGHMBP2, MRPL21, RNU6-1243P, ZNF581, MCOLN1, MIR6875, PNPLA6, RNPS1, S100A14, PPP6R1, ABHD17A, FIBCD1, CNPY4, RUSC1, CREB3L4, TAF6, TRIP6, IL40, OPLAH, ARHGEF17, THOP1, JRK, RNA5SP463, DNASE2, ZNF580,
AXIN1, LMX1B, DOK3, LINC01537, MYG1, COPS6, GPI, GATAD2B, OXLD1, SLC16A5, PPP1R9B, CERCAM, MIR146B, C14orf180, TNFRSF14-AS1, EGLN2, ZGLP1, TPCN2, MIR3193, HOXC9, RN7SL473P, NEK6, MIR6803, EPPK1, SLC29A2,
MIR3620, HMCN2, TRIR, CCDC137, C1orf159, TRAF4, SRRT, PDE2A, RALGDS, S100A1, PHYHD1, ZBTB45, SNORA48, EEF2, S100A13, CHTOP, GOLGA2, SPMAP1, PHKG2, HOMER3-AS1, PFDN5, DEF8, BMP1, GADD45B, SLC39A1,
SNORD4B, PYGO2, AP1M1, TMC6, LY6G5B, SLC7A6, RN7SL236P, NDUFV1, LINC00205, CDC37, MIR196A2, LINC01977, UFSP1, SNORD42A, HOXC-AS2, NR6A1, SWI5, UNKL, PRR7-AS1, TNK2, OVOL3
